microRNA set: Fc-gamma receptor signaling pathway involved in phagocytosis
Species: Homo sapiens
Database: miEAA, miRPathDB GO Biological process mature

microRNAs (24):
hsa-miR-4300, hsa-miR-34a-5p, hsa-miR-550a-3p, hsa-miR-126-3p, hsa-miR-200c-3p, hsa-miR-15b-5p, hsa-miR-203a-3p, hsa-miR-425-3p, hsa-miR-203a-5p, hsa-miR-6726-5p, hsa-miR-33b-5p, hsa-miR-205-5p, hsa-miR-4260, hsa-miR-195-5p, hsa-miR-920, hsa-miR-6785-3p, hsa-miR-450a-2-3p, hsa-miR-5591-5p, hsa-miR-378a-3p, hsa-miR-487a-3p, hsa-miR-224-5p, hsa-miR-185-3p, hsa-miR-5572, hsa-miR-99b-3p
